# Hepatocytes, Olfactory bulb

Organism: Mus musculus
Source: singleCellBase
Tissue: Olfactory bulb

Markers, PMID 32661426 (1):
Ahsg

Papers: Investigating higher-order interactions in single-cell data with scHOT
